Organism: Homo sapiens
Source: HGNC gene groups

Members (3):
- AKT2
- AKT3
- AKT1

Gene group: AKT kinase family (AKT)
Protein kinase B (PKB), also known as Akt, is a serine/threonine-specific protein kinase that plays a key role in multiple cellular processes such as glucose metabolism, apoptosis, cell proliferation, transcription and cell migration. References: PMID:21214427, PMID:28115590.
Identifier: HGNC group 1900
Parent terms: subgroup of AGC family kinases
